GOBP_REGULATION_OF_ACTIVATION_OF_MEMBRANE_ATTACK_COMPLEX
Mus musculus, MSigDB 2026.2.Mm, GO biological process

regulation of activation of membrane attack complex

Exact source: GO:0001969

Members (5):
C3, C6, Cd59a, Cd59b, Clu
